GO term: positive regulation of primary cell septum biogenesis
Species: Schizosaccharomyces pombe
Database: Gene Ontology annotations
Description: Any process that activates or increases the frequency, rate or extent of primary cell septum biogenesis.
Identifier: GO:1905758
Parent terms: is a positive regulation of cellular component biogenesis; is a positive regulation of mitotic cytokinetic process; is a regulation of primary cell septum biogenesis
Regulates: positively regulates primary cell septum biogenesis
Aspect: biological process
Evidence codes: IMP mutant phenotype

Genes annotated directly (3):
- etd1 (Spg1-binding protein Etd1): involved in, IMP PMID:29813053
- rho1 (Rho family GTPase Rho1): involved in, IMP PMID:29813053
- sid2 (serine/threonine protein kinase (NDR family) Sid2): involved in, IMP PMID:29813053
